# Lamivudine Metabolism Pathway

Organism: Mus musculus
Source: PathWhiz, Enrichment Map gene sets
Note: members projected from human orthologs

Genes (18):
Cmpk1, Dck, Pcyt2, Nt5c, Pcyt1a, Abcg2, Slc22a2, Slc22a3, Nme1, Sult1a1, Abcb1a, Pgk1, Abcc2, Abcc4, Slc22a1, Abcc3, Chpt1, Abcc1

Identifier: PW000625
